GO term: regulation of calcium ion-dependent exocytosis
Species: Sus scrofa
Database: Gene Ontology annotations
Description: Any process that modulates the frequency, rate or extent of calcium ion-dependent exocytosis.
Identifier: GO:0017158
Parent terms: is a regulation of regulated secretory pathway
Regulates: regulates calcium-ion regulated exocytosis
Child terms with annotated genes: negative regulation of calcium ion-dependent exocytosis (3); positive regulation of calcium ion-dependent exocytosis (12); regulation of calcium ion-dependent exocytosis of neurotransmitter (2); regulation of dense core granule exocytosis (2); regulation of acrosomal vesicle exocytosis (3)
Aspect: biological process
Evidence codes: IBA biological aspect of ancestor; IEA electronic annotation

Genes annotated directly (5):
- DOC2A (double C2 domain alpha): involved in, IEA
- SYT1 (synaptotagmin 1): involved in, IBA; IEA
- SYT5 (synaptotagmin 5): involved in, IBA; IEA
- SYT7 (synaptotagmin 7): involved in, IEA
- SYT9 (synaptotagmin 9): involved in, IBA; IEA

Genes annotated directly: involved in, IBA (8):
- SYT8 (synaptotagmin 8)
- SYT12 (synaptotagmin 12)
- SYT10 (synaptotagmin 10)
- SYT13 (synaptotagmin 13)
- SYT2 (synaptotagmin 2)
- LOC100625711
- SYT4 (synaptotagmin 4)
- SYT3 (synaptotagmin 3)

Further genes annotated to more specific terms (16):
BAIAP3, CACNA1C, CACNA1F, CACNA1G, CACNA1I, CBARP, DOC2B, DOC2G, F1RTW1, HYAL3, KCNB1, RAB3A, RPH3A, STXBP1, STXBP3, ZP3
